Gene list: Cerebral Edema
Species: Homo sapiens
Database: Enrichr library DisGeNET
Set type: genes associated with a disease
Resource: https://www.disgenet.org

Genes (41):
ABCC8, ACAD9, ACADM, ASL, ASS1, BCKDHA, BCKDHB, CPS1, DBT, FOXRED1, KCNQ2, LAMA2, MMP9, MYL9, MYLK, NAXE, NDUFA1, NDUFA11, NDUFAF1, NDUFAF2, NDUFAF3, NDUFAF4, NDUFAF5, NDUFB3, NDUFB9,
NDUFS1, NDUFS2, NDUFS3, NDUFS4, NDUFS6, NDUFV1, NDUFV2, NOS2, NUBPL, OTC, PLAU, S100B, SLC25A13, TIMMDC1, TMEM126B, TNF
